CREB
Homo sapiens, Harmonizome dataset MotifMap Predicted Transcription Factor Targets

cAMP responsive element binding protein 1. This gene encodes a transcription factor that is a member of the leucine zipper family of DNA binding proteins. This protein binds as a homodimer to the cAMP-responsive element, an octameric palindrome. The protein is phosphorylated by several protein kinases, and induces transcription of genes in response to hormonal stimulation of the cAMP pathway. Alternate splicing of this gene results in two transcript variants encoding different isoforms. [provided by RefSeq, Jul 2008] (NCBI Entrez Gene Database, 1385)

Set type: transcription factor
Association: target gene-transcription factor associations predicted using known transcription factor binding site motifs
Measurement: association by computational motif search

Genes (396):
FANCM, OCIAD1, NEAT1, ATP6V0C, MIR592, EEF1AKMT3, GLI1, MIR3175, FAM222A, MAST3, RAB11B, SGIP1, PAPOLA, HOXC9, FAM174A, ZCCHC17, MIR4322, CSDC2, SYNPO, ZNF576, SIDT2, ZNG1C, MAPRE2, PLPPR4, FAM177A1,
SYT11, MUCL3, PRKCZ, ATP10D, BTAF1, RMI2, PCK1, TTC16, ESYT1, AP2B1, NDRG4, RCN1, PARD6A, ARMC5, CEP15, LMO4, BABAM2, PHACTR1, FANCD2, ASPDH, GPBP1, TMEM151A, PRKAR1A, SPAG4, AOPEP,
SWI5, RELB, MIR3188, ZDBF2, RCCD1, JARID2, DNAI3, FAM131A, HECA, TACC2, SLC25A33, MAP1LC3A, CSTF3-DT, SRRM4, KAZN, PPP2R2A, NF1, GPR137C, ARHGAP23, SPAG6, TMEM86A, MAOA, CLCN3, MED29, DDX10,
PSMC4, PVT1, NOTCH4, TMUB2, CLSTN3, TMEM59L, EIF1, RAI1, ZC3H10, TRAF4, PFAS, RAD23A, NAT10, ADNP2, CCN4, H2BC14, PPP1R15A, RIC8B, SKIL, ZNF143, KIAA1217, GATA3-AS1, FOSL2, ZDHHC4, GPR6,
CDC5L, SCYL2, EXOSC9, TPP1, NDEL1, MXI1, STARD3NL, CARTPT, RAB25, H3C14, LANCL2, VASP, C2CD4D, ZNF76, LGR5, WNT10A, PRR3, TRIB1, TSPAN31, MIR9-3, NAV2, YTHDC2, SPACA5, YWHAH, STXBP3,
GAPDHS, SENP2, TRAK1, CCDC124, DNTTIP1, PRMT5, PKP4, PSENEN, KCNF1, WSB1, EFR3A, TPM3, CRH, FLJ44313, PGAP2, YJU2B, PRMT1, BIRC2, NOLC1, TRMT10C, FRAT1, AKIRIN1, ISL2, NOC4L, SNORA4,
CDC42, RRP1, MIR9-1, SSTR2, LTBP1, MPZL2, UBE4A, CSNK1G2, PDE7B, GLYCTK, PHACTR3, MBNL2, SNAP25, NAT14, RGS3, TRMT44, UNK, ELP5, PLCL2, MLF1, MIR4530, SLC31A1, FBXL2, TPT1-AS1, MYCBPAP,
LEKR1, CEP57, ZNF410, OXSR1, AKR1D1, KGD4, DSCC1, PNRC1, TRIP6, BBS7, UBN1, PRKCH, VAMP7, FIS1, BTG2, FOSB, DDX19A, XPNPEP3, CYLD, SST, HAS2-AS1, EXO1, UBAP1, PPM1A, STX12,
MIR212, PDP1, MIR4686, TNFAIP1, SCAMP5, NDUFV3, CDADC1, NUP214, NBR1, ADAM9, IRF2BP1, PDE4A, ETV2, MIMT1, CMSS1, CLSTN2, ZNF593, NR2E1, LMOD2, CACYBP, TSPAN7, KCNJ2, NFX1, HOXC10, MED30,
MXD1, AHI1-DT, TBL3, GABARAPL1, SLC25A25, MIR132, PAK3, UBE2M, CHMP1B, ZFAND2B, PAX6-AS1, IRF6, ETNK1, OGDH, LYSET, CTU2, MYC, FBXO34, ARIH1, NUBPL, GNB2, MEG3, RNF40, RNF7, MVK,
USP8, NTN5, EPB41, C7orf25, MIR124-3, RIPK2, DIO2-AS1, TLNRD1, SMDT1, LRRC8A, ORMDL2, MSX2, H4C8, FFAR3, TAF4B, UNCX, BDP1, PHF1, PLEKHA5, MGME1, PPARD, AHCYL1, EIF6, RPS28, ADD2,
NTRK3-AS1, NCAPH, CDS1, LIPE-AS1, LINC00265, KLHDC3, HLF, HRK, ZFX, ZNF501, MIR1181, CHGA, INPP5A, KATNIP, NFATC1, HSP90AB1, SLC25A37, ST7, CREM, CENPN, AREG, QRICH1, FOXD3, SLC25A36, POLB,
DBN1, RAP2A, ERLIN2, FAM50A, FOXP2, PWP1, FCF1, RFC3, ASPHD1, TDG, CD2AP, POLR1H, FHOD3, NEDD1, ZNF687, HAUS2, PSME3, FOS, CNOT7, RUNX1, DLX6, ZNF281, DAAM2, TP53INP2, RPP14,
USP9X, ZFYVE27, ID1, ADCYAP1, MCM10, SUV39H2, RUNDC3A, FUT1, GTF2H1, HS3ST2, RIN2, TMEM147, UCN, POP4, SPHK2, PTPRU, MIR124-2, ZBTB48, LHX1, STK38L, ZMIZ1, ACBD4, CACNB2, MITF, SLC18A2,
CREB5, SPATA7, HAUS5, SMCHD1, UBC, BNIP3L, TCAIM, PARP2, GPR3, GABARAP, RIIAD1, FAHD2CP, PACRGL, NOAZFP, AIMP2, IKBKB, MED18, TTC1, C11orf87, CTNNA1, TMEM198, TIPRL, TOP1, TMEM187, COX14,
ARG2, KIF15, TRIM39, SRRD, ATP5F1D, MIR4757, ZMYND15, RAD51C, ZBTB37, ING3, DGUOK, CDX4, H3C2, CENPW, RIPOR1, ARL4D, ZNF473, VIP, MAPK1IP1L, PSMD3, PRKAG2-AS1
